Gene set: HCC366
Species: Homo sapiens
Database: Harmonizome dataset DepMap CRISPR Gene Dependency
Link: https://depmap.org/portal/cell_line/ACH-000840
Set type: cell line
Association: gene-cell line associations by sensitivity of cell line to gene knockdown
Measurement: relative cell proliferation

Genes (562):
EDA2R, CXCL5, PARM1, PROZ, VSIG4, HEPH, ZNF862, CNMD, SPNS3, SEC31B, RCBTB1, COL4A1, SPACA7, PHOSPHO1, SENP7, ZNRF2, GOLGA7B, KANK4, CHRNA6, OR6X1, ATP7B, PCDH8, TEKT5, IMPG2, HLA-DMB,
SETDB2, MYD88, RAPGEF5, DNAH3, VAV2, TTC36, XK, XPO6, MOGAT2, DACH2, ISG15, ZC4H2, DMBX1, MTMR8, COBL, SPIN4, IL1R1, LILRB5, ANKS4B, GPR179, CABP2, MX1, ZNF71, SLC12A5, PAGE4,
COX6A2, OR5AC2, SLC10A6, TNFAIP3, KRT10, H4C6, ARHGEF17, EIF4EBP1, LEFTY1, FCRL1, GGA1, TEX29, FDCSP, AP4M1, VENTX, SMARCA2, UBE2G1, PPP2R5C, WNT8A, MYL10, ARL4A, STAT4, TP53I11, TAF9B, PRR27,
PROS1, PLVAP, OCSTAMP, OR6C4, SPAG17, SGO2, STIM1, NGFR, TP53BP1, TMEM59L, NEURL2, PPBP, TSC22D3, CXCL6, GPRIN3, PCDHGA6, JMJD4, GRM5, TRIM63, AFP, YIF1B, BMP15, GRM8, TNIP1, PLA2G3,
CAPN9, ANKRD62, ADCY3, F7, PRR3, SP3, LHX6, LYSMD2, HS3ST4, GPR45, NCOA5, RCBTB2, RETSAT, UGT2B7, PODN, CHRNA1, PCDH20, SLC20A2, ZNF667, SLC7A6, C1QTNF2, VRTN, PLLP, VAMP8, FARP1,
PLPP7, SPNS2, RBM26, DNAH7, GGT5, OR51E1, KLHL34, SP6, LRRC3C, ITPRIPL1, PREP, GRIN2A, REV1, S100A11, MRAP2, GPR19, CRTC2, UBE2D2, CLIC1, DYNLT1, ESRRA, CKAP2, NFE2, RSPH1, SLC13A3,
DRP2, DLEU7, EFCAB5, TGIF1, TMEM45B, ADRB3, ACAD11, KCTD1, TXNDC9, HNRNPH2, PCDHGA7, AFM, PLOD3, CAMSAP1, MTHFD2L, KAZN, TM2D3, PTPN5, ACSL4, NXPH1, ARL9, CALCOCO1, IKBKG, OR4A5, TET3,
OR13C4, TNXB, TYROBP, ACAA2, SMIM14, PRSS23, TENT4A, IYD, CRACDL, SHBG, FKBP8, ACBD3, LIN37, FTCD, NLRP13, ATP2C1, XYLT1, ATP4B, THEM5, ADA2, PIP, CXCL9, AJM1, HOXA9, GPR155,
ARHGEF11, LCN9, NT5C1A, CFAP144, CHIC2, JSRP1, PRSS50, ATP11A, ZNF638, OR52N4, KCNJ1, CD5, DEFB115, NABP2, GATA3, C11orf68, CPVL, FTSJ1, EIF4E2, ZNF843, PRR30, GIGYF2, ZBTB12, GABRB3, CAPG,
TMPRSS11B, CASR, CASTOR2, MARVELD2, DIRAS3, TCF23, KHDC4, OR6Y1, PROCR, ZNF705B, S100A8, UCN, KIF3B, HOXB1, DZIP1, GABRG1, IST1, DVL2, PPP2R5E, M6PR, PLD2, FAM151B, CHST5, ZNF467, ACTRT2,
AREG, MS4A2, PRSS8, CABS1, IL1RAPL2, UBE2U, RGS3, TEKT3, NHS, CRACD, SLC35G3, H3C7, NXPH3, EPPIN, TMEM132E, SUN3, ATG101, PRM1, BANF2, DEFB124, GRTP1, IBSP, SNTN, NFKBIL1, GLYCTK,
PTPN1, SCN8A, HOXA7, MARCO, SH3PXD2A, GPR26, HVCN1, CCDC70, OR51I2, TMEM203, LRRC8A, CNOT6L, ASIC5, EFNB1, BNIP5, TNRC18, TPM2, HOPX, TNS3, ZNF730, TCF7, ADAMTS2, GABRG3, MYH6, ZNF555,
NUPR1, SLX9, ZHX2, GZMH, NLGN3, MPIG6B, CRLF3, P2RX1, ST14, ZNF606, ZNF341, FOXM1, PIGT, CORT, PRKG2, TNP2, CATSPER3, CSNK2A1, SYT12, KCND1, MED16, LAMP5, CHST7, ALB, DCAF4L1,
PCDHGA5, SLC18A2, ZNF621, KLK9, ADAMTSL5, LINGO4, LAT, ICOSLG, CLYBL, SORCS3, ZNF208, AMBRA1, MAN2C1, PPP1R1C, GTF2IRD1, AMPH, FAM9C, ILDR2, BPIFB3, SULT1E1, KRT35, FAM178B, TRPC7, PNLIPRP1, TMEM100,
VGF, MSC, TMEM54, COX8C, HS3ST2, BTC, ARF5, GJD3, CST9, KCND3, POFUT2, OOEP, NPAS4, MVP, RHCE, OR52B6, ACOT12, SHROOM4, BPIFA2, PRELP, PSD, ADAM30, TADA2B, SIPA1, FMR1NB,
DNAJB1, KCNS1, CSF1R, PRDM8, NPTX2, FGD4, LMNB2, CNOT7, DCUN1D2, EFS, RGPD4, USP18, ATG9A, OSCAR, ANKRD23, COL22A1, NME4, TRIO, ASB14, DCUN1D4, MAP3K7, LNX1, CLCC1, TBX15, ATP2A3,
DOC2A, GIP, TSPEAR, ADAMTSL4, TRPM2, MAP7D2, GLIS1, ARMCX2, PLEKHB1, SIN3B, IGF2BP3, SLC9A3, NTRK1, ARGFX, NPHP1, NTAQ1, EVX2, PLEKHA8, CSTF2, SLN, SLC7A3, S100A2, DLX4, BOD1L2, NAV2,
NHSL1, CDC42BPG, SLAMF9, RGS14, CHST1, COMMD5, KIF2C, THNSL2, GSX2, UBE2G2, B3GNT3, NOS1AP, PDS5A, PTPRU, GFAP, ALKBH3, CIZ1, CFAP61, CCNF, GUCA2A, PSME1, SNX31, MARK3, TMEM229B, SLC2A4,
FANK1, SLC35F6, LYLDT1, DUSP23, KIAA1755, BRSK1, ESCO2, EFCAB13, GYG1, COL5A1, ST3GAL6, OR4C12, SAMD4B, ETS1, FGFBP3, C10orf120, CYP8B1, TMPRSS6, PLCH1, RNASE10, ZNF284, ZKSCAN2, CRP, FRMD3, C5AR1,
CFAP45, BAG6, ZNF623, FGD1, CCR2, CCNC, FAS, IER3IP1, CACNA1G, TJP2, SPINK6, PTTG1IP, BARHL1, RASA3, KLK1, HEXD, CYP2F1, SESN3, CD1E, MRTFB, OR11A1, GABRR2, KCNG1, TAF7L, PITX1,
SAMD9, ATG13, CBLN3, EPX, MYL11, CCDC8, CADM3, LRP2, OSR1, FBXL8, POMK, EDARADD, ZFX, HYCC1, DPP3, VPS37D, FAM13A, DNAI4, C1orf198, AARD, TAS1R1, TXNDC5, PKN3, AUP1, NEU1,
ARMC10, GOLGA6L6, LEP, ATP10D, CXCR5, ARHGEF9, CHRNB4, SHC1, ADCY2, OGDHL, CNTN3, PIWIL3, IZUMO3, ITGAD, TMEM74B, RGMA, GNAQ, FEM1A, CREBBP, ZNF706, UPK1B, GBP5, CD86, GPAM, HGD,
SPATA31A7, TAF3, CILP2, GABRG2, ADRM1, BMAL1, RB1CC1, APC, ZFR2, P2RY6, RFPL4B, CHRNA9
